Organism: Homo sapiens
Source: Harmonizome dataset DISEASES Text-mining Gene-Disease Association Evidence Scores
Set type: disease
Association: gene-disease associations from automated text-mining of biomedical literature
Measurement: association by text-mining

Genes (159):
CD22, ACP3, ITGAE, IFNA1, ITGAX, CD5, CD19, CDA, IFNA2, ADA, IL2RA, IL2, IPO4, SIGLEC10, DCK, IFNA10, CCND1, DPH7, IGHV4-34, CD4, IGH, PTPRC, OCA2, CHL1, IGKV1-5,
ACP5, NDUFAB1, SOX11, CD200, PHYH, IGLJ3, NSA2, IL3RA, TNF, CD52, SYNJ2, IFNA21, CD38, CD24, ANXA1, DGUOK, CD37, IFNA17, ITGA5, SLC35B2, FCRL1, B3GAT1, ARHGAP32, CD79B, CD27,
DPH5, FCRL5, CFAP20, CSF2, CD79A, FUT4, PNP, RAB1A, NT5E, ENC1, HMMR, ITGAL, IPO5, IL2RG, INTU, IL6, CD74, IL4, CD9, ACP4, ITGAM, CD40, TNFSF8, TP53, TNFRSF1A,
ALPG, ALPP, ALPL, MYD88, EEF2, CD160, ZHX2, PIDD1, SH2D1A, AICDA, NCAM1, IL1B, B2M, CD44, BCL6, CD7, IGHV3-21, ICAM2, TFRC, CSN2, CD8B, GCAT, IGKV1D-42, IL3, CD33,
SELL, HSPA9, ICAM1, CXXC5, ITGA4, FN1, GEMIN4, MNDA, TK1, IL1A, HES1, DUOXA1, JAM3, SYN2, CNTN1, FXYD5, DNTT, FAS, TBX21, CRNN, LYZ, ACP2, GUSB, INSIG1, FOS,
CD1A, DCTD, ICOSLG, NOX5, SEBOX, LTA, GPR176, CXCR5, CD40LG, FAM20C, NOTCH2, NOTCH2NLA, SYN3, NUPR1, LSP1, RAC3, RNASEH2A, OAT, CAND2, RAC1, F8, CTRC, NPTN, IL15, PREB,
BCR, IFNB1, RORA, IFITM1, GYPE, IGHV5-51, CYGB, BTK, ERVW-1

Gene set: hairy cell leukemia
